# engulfment of target by autophagosome (GO:0061736)

Organism: Homo sapiens
Source: miEAA, GO Annotations indirect mature

microRNAs (8):
hsa-miR-140-5p, hsa-miR-15a-5p, hsa-miR-15b-5p, hsa-miR-16-5p, hsa-miR-17-5p, hsa-miR-195-5p, hsa-miR-424-5p, hsa-miR-497-5p
